negative regulation of cell adhesion mediated by integrin
Xenopus tropicalis, Gene Ontology annotations

Any process that stops, prevents, or reduces the frequency, rate, or extent of cell adhesion mediated by integrin.

Identifier: GO:0033629
Synonyms: negative regulation of cell adhesion mediated by integrin complex
Parent terms: is a negative regulation of cell adhesion; is a regulation of cell adhesion mediated by integrin
Regulates: negatively regulates cell adhesion mediated by integrin
Aspect: biological process
Evidence codes: IBA biological aspect of ancestor

Genes annotated directly (1):
- nexmif (neurite extension and migration facto): involved in, IBA
